Gene list: ARHGAP29-AS1
Species: Homo sapiens
Database: Enrichr library lncHUB lncRNA Co-Expression
Set type: genes whose expression correlates most with the named gene across public RNA-seq samples
Resource: https://amp.pharm.mssm.edu/lnchub/

Genes (100):
FSIP1, NVL, PLEKHF2, PLAAT4, XBP1, H2BC5, ABCD3, MRPS30, N4BP3, KCTD3, RAB30, SUSD3, NKAIN1, DEGS2, TRPS1, SH3BGRL, ENPP5, TSPAN15, EVL, CT62, CRIP1, CERS2, FTH1, BEST1, SUMF1,
HOXC11, TPRG1, TNK1, SLC35F6, MIEF2, LMX1B, AGR3, SCUBE2, MAPKAPK2, KDM4B, SERTAD3, FOXA1, COMMD3, C5AR2, PKIB, DYNC2LI1, ESR1, CISH, IFT122, VAV3, STC2, IRX5, TTC39A, CIB3, ELOVL5,
TMEM219, SLC35D4, AR, FGD3, ZNF552, NAT1, PPM1J, C11orf52, TMEM25, ASB13, MAGED2, ADAMTS15, RHOC, SKAP1, BLVRA, MACIR, C4B, GATA3, RABEP1, SLC19A2, RTN4RL1, PCP2, DNAJC1, PLAAT3, SREBF1,
ATRIP, SPDYC, GFRA1, SYT9, DNAJC12, C4A, SPOPL, ARHGAP29, COX6C, GGPS1, HOXC10, NOSTRIN, SLC49A3, KRT19, ACOT4, FAM241A, PRLR, CLPSL2, PIGQ, CHST8, MINDY1, IRX3, KIAA0040, FAM161B, TBC1D9
